Transcription factor: FOS (Fos proto-oncogene, AP-1 transcription factor subunit) (part 3 of 5)
Species: Homo sapiens
Database: UniBind robust binding sites
Method: ChIP-seq peaks with a well-placed motif match, within 1000 bases of a transcription start site; from most of the collection's experiments

Genes with a site, most supported first, continued:
ENSG00000269859, ZSCAN18, NOL10, RN7SL832P, RN7SKP168, AC018742.1, ENSG00000224361, ZNF513, BABAM2, RBKS, XDH, LINC00486, QPCT, ENSG00000285925, CYP1B1, LINC02613, PREPL, AC017006.1, SOCS5, ENSG00000222005, ERLEC1, ENSG00000115239, PRORSD1P, ENSG00000233723, FAM161A,
ENSG00000289247, AFTPH, ENSG00000260101, ENSG00000275381, ENSG00000203363, MIR4435-1, ZNF892, ENSG00000289370, KANSL3, TSGA10, LIPT1, ENSG00000273155, ENSG00000289167, IL1R1, AC007278.1, GMCL1P2, RANBP2, CCDC138, MIR4435-2, ENSG00000276706, ENSG00000279876, ENSG00000281469, ENSG00000281772, AC079790.1, RBMS1,
SSB, ENSG00000275414, METAP1D, LNPK, AC074286.1, SESTD1, MYO1B, STK17B, NIF3L1, PPIL3, CFLAR-AS1, ENSG00000228111, MREG, RNF25, STK36, RHBDD1, ENSG00000290086, COL4A4, SCYGR1, LINC01807, LINC00471, HJURP, LRRFIP1, UBE2F, UBE2F-SCLY,
NRSN2-AS1, ENSG00000233578, ENSG00000215589, LINC01751, MIR8062, SEC23B, AL121759.2, GZF1, ENSG00000236542, BCL2L1, ENSG00000231034, GSS, PROCR, CNBD2, ENSG00000229976, SGK2, GTSF1L, SDC4, TP53TG5, NDUFB4P10, ZSWIM1, B4GALT5, PEDS1, CEBPB-AS1, APCDD1L,
APCDD1L-DT, TCEA2, HSPA13, SAMSN1-AS1, ENSG00000226580, LINC00161, KRTAP27-1, SOD1, ENSG00000234509, KRTAP10-4, LOC101928796, COL6A1, SPATC1L, ENSG00000228404, HDHD5, HDHD5-AS1, CECR2, LINC01637, LOC107985532, MIR301B, IGLVIV-65, RAB36, SNRPD3, GUCD1, GGT1,
LINC01638, ENSG00000276675, NF2, ENSG00000279699, ENSG00000214161, PES1, ENSG00000288777, GTPBP1, AL022318.1, ADSL, NDUFA6, NDUFA6-DT, AL021878.2, SHISAL1, ENSG00000279642, KIAA0930, TRCR1, LOC124905143, BHLHE40, THUMPD3, AC026191.1, GHRL, CSTBP1, RAF1, DPH3,
OXNAD1, AC091493.1, NGLY1, OXSM, OSBPL10, ZNF860, MLH1, EPM2AIP1, GOLGA4, GOLGA4-AS1, VILL, AC099332.1, RPL7AP83, AC124045.1, ZNF589, SHISA5, HYAL3, NAA80, RNA5SP131, DCAF1, STAB1, GNL3, CACNA1D, DENND6A, DENND6A-DT,
AC138057.1, SLC25A26, MITF, RN7SL418P, RNU6-281P, PDZRN3, AC108690.1, PROS1, ARL13B, COL8A1, TMEM30CP, TBC1D23, ABI3BP, NXPE3, RDUR, ALCAM, MYH15, AC063919.2, CHCHD6, CDV3, COPB2, COPB2-DT, RASA2, TPT1P3, ENSG00000279320,
WWTR1, PFN2, ENSG00000240477, MBNL1, AC026347.1, KCNAB1, AC091607.2, AC026316.2, TNIK, ENSG00000279673, TBL1XR1, AC007953.1, RPL7L1P8, KLHL6-AS1, P3H2, ENSG00000288979, ENSG00000226435, ENSG00000291192, PCGF3-AS1, MAEA, HTT, ENSG00000248840, FAM86EP, ENSG00000253917, MRFAP1,
SMIM20, RHOH, AC108050.1, COMMD8, LOC107986277, SLAIN2, LRRC66, TMPRSS11F, RNU6-520P, ADAMTS3, LINC02499, AC112253.1, PRKG2, AC021192.1, SLC10A6, HERC5, HERC3, AC108067.1, AC097459.1, ENSG00000224207, UBE2D3, TET2, PPA2, TBCK, AIMP1,
EGF, ENSG00000288691, ANK2, LINC02615, LINC03140, SCLT1, C4orf33, RNU6-531P, ELF2, ENSG00000288785, IL15, MIR548G, ENSG00000251482, NPY5R, ENSG00000229204, TRAPPC11, RWDD4, AC084871.1, LRP2BP, ANKRD37, SORBS2, MTRR, FASTKD3, RPS23P5, DNAH5,
OTULIN, OTULIN-DT, ENSG00000243538, LINC02223, CDH18, ENSG00000279869, RNU6-363P, MIR580, CARD6, ENSG00000177738, RPS17P11, SLC60A2P1, ENSG00000250961, SMIM15, ENSG00000251279, ENSG00000288936, ENSG00000236068, ENSG00000249743, ENSG00000249293, ENSG00000250330, LOC124901013, PCSK1, CHD1, LOC100289230, CAMK4,
LOC105379158, ENSG00000250602, RAPGEF6, CSF2, MIR3936, CDKL3, UBE2B, ENSG00000273345, SAR1B, CXCL14, SLC25A48, AC034206.1, LOC107986453, BRD8, KIF20A, ETF1, ENSG00000289155, RNU5B-4P, ECSCR, ENSG00000279686, CYSTM1, EIF4EBP3, ENSG00000288892, PCDHGC5, ENSG00000231579,
C5orf46, SPINK6, G3BP1, AC091979.2, MAT2B, PANK3, ENSG00000270243, CREBRF, CPEB4, ENSG00000249129, SNORD96A, ENSG00000233937, NQO2, NQO2-AS1, ENSG00000274855, ENSG00000272277, ENSG00000270504, GCNT2, ENSG00000290062, NOL7, ENSG00000261071, ENSG00000285639, AL353152.2, ENSG00000286631, NUP153,
ENSG00000272269, ENSG00000287483, RNU6-1060P, C6orf62, LINC02828, LOC105374981, KATNBL1P5, ENSG00000216331, ENSG00000290055, H2BC11, H2AC11, ZSCAN23, ENSG00000204709, HCG15, OR2G1P, HLA-V, MRPS18B, PPP1R10, HCP5, ENSG00000233902, MICB, ENSG00000256851, ENSG00000289637, PRRT1, TAP2,
HLA-DMA, ENSG00000248993, ENSG00000204188, RN7SL26P, HMGA1, SMIM29-AS1, ATP6V1FP1, TAF11, FKBP5, MAPK14, C6orf89, PI16, CCDC167, TOMM6, MRPL2, KLC4, PTK7, AL136131.2, RCAN2, ENSG00000289911, LMBRD1, OGFRL1, MIR4282, ENSG00000279659, AL359715.1,
ME1, ENSG00000220871, RN7SKP110, RNU6-653P, RNU6-1115P, Z99289.2, LINC02534, ENSG00000287933, ENSG00000234117, ROS1, MIR548AJ1, SGK1, IL20RA, ADGRG6, ENSG00000229017, ENSG00000216811, SASH1, GINM1, ULBP1, RAET1M, ENSG00000218996, MTND4P13, MTND4LP20, MTND3P20, OPRM1,
AL355297.3, SYNJ2, DKFZp451B082, LOC101929460, BX322234.2, AC073316.1, ACTB, PMS2, MIOS, ENSG00000272894, ENSG00000285592, ENSG00000290106, ENSG00000253552, HIBADH, SCRN1, FKBP14, AC005154.4, CFAP144P1, LOC124901619, URGCP, ENSG00000279853, LINC02902, AC099681.2, SUMF2, CHCHD2,
ZNF138, LINC00174, LAT2, ENSG00000290729, HSPB1, GSAP, AC003988.1, CALCR, MIR4652, CYP3A51P, MCM7, AP4M1, ZCWPW1, MEPCE, AGFG2, FIS1, ENSG00000228393, GPR85, CAV1, MET, ST7-OT4, ST7-AS1, ENSG00000273596, ENSG00000277583, ENSG00000288635,
RNA5SP240, WNT16, NDUFA5, CALU, LOC105375501, ENSG00000290319, MEST, ENSG00000277269, SLC35B4, AKR1B1, AC009542.1, ENSG00000290805, ENSG00000289600, SSBP1, WEE2-AS1, ENSG00000288882, TRBV30, ENSG00000289938, TPK1, ENSG00000214035, EZH2, ENSG00000286171, AC073140.2, ACTR3C, SLC4A2,
ENSG00000253887, RP1L1, PSD3-AS1, TNFRSF10B-AS1, AC009623.3, STMN4, AC084262.1, GSR, NRG1-IT3, PLPBP, RNU6-323P, LETM2, AC067817.1, AC104393.1, FNTA, LINC00293, PRKDC, ENSG00000253380, ENSG00000253114, RPS20, SNORD54, ENSG00000253603, SDR16C5, LOC124900267, YTHDF3,
ENSG00000270673, AC104232.2, CPA6, SLCO5A1, SLCO5A1-AS1, ENSG00000253784, DSTNP3, CRISPLD1, ATP6V0D2, PARAIL, LOC124906712, PIP4P2, ENSG00000253118, TRIQK, UQCRB, UQCRB-AS1, POLR2K, ENSG00000253666, ZNF706, ENSG00000253320, ANGPT1, CCN3, AC108136.1, ATAD2, ENSG00000253111,
MYC, LOC124902022, ARC, ENSG00000289411, SLURP2, RNU6-1073P, ENSG00000237274, NFIB, CAAP1, IFT74-AS1, UBAP2, GALT, ENSG00000258728, VCP, AL133410.1, RNU7-124P, ENSG00000228248, UBQLN1, UBQLN1-AS1, SLC28A3, MIR4289, IPPK, BICD2, PTCH1, AL359710.1,
ENSG00000232486, ENSG00000234323, TXN, POLE3, C9orf43, ENSG00000270917, OR1J1, HSPA5, HSPA5-DT, LCN2, DNM1, CIZ1, ENSG00000224988, ENSG00000288841, PAEPP1, ENSG00000290889, SNORA17B, TUBB4B, AKAP17A, ENSG00000287171, FAM9A, MSL3, RAB9A, AL592164.1, ENSG00000289570,
ATP6AP2, ENSG00000288759, MIR4769, SLC35A2, PIM2, OTUD5, ENSG00000288908, USP27X-DT, USP27X, KANTR, AL591212.1, UBQLN2, FAAH2, ENSG00000226820, ENSG00000228328, MIR676, AL158141.1, MIR421, MIR374B, MIR374C, MIR374A, MIR545, UPRT, GLA, HNRNPH2,
MORF4L2, ENSG00000231154, CLDN2, ACSL4, RTL9, PLS3, ENSG00000225689, PHF6, SMIM10, ZNF449, ZNF75D, ENSG00000290806, MAP7D3, ENSG00000232725, LINC01409, ENSG00000291215, AL645608.2, SDF4, B3GALT6, INTS11, CPTP, MIB2, AL691432.2, CDK11A, ENSG00000227775,
C1orf174, LINC01134, NPHP4, THAP3, RNU1-8P, PER3, ENSG00000238290, SLC25A33, LZIC, NMNAT1, AL357140.2, AL031291.1, MIIP, TNFRSF8, ENSG00000226166, PRDM2, DNAJC16, AL109627.1, CPLANE2, RPL22P3, SPATA21, NBPF1, ENSG00000290851, MUL1, DDOST,
TEX46, ZNF436-AS1, FUCA1, IL22RA1, STPG1, NIPAL3, SRRM1, AL445648.1, SYF2, AL031432.4, RHCE, MACO1, CEP85, NUDC, TRNP1, SLC9A1, FAM76A, AL020997.5, RPA2, ATP5IF1, ENSG00000290123, EPB41, TMEM200B, LINC01756, SNRNP40,
ZCCHC17, TINAGL1, PTP4A2, LOC128031832, KHDRBS1, CLSPN, AGO1, CDCA8, INPP5B, POU3F1, MIR3659HG, NFYC, ENSG00000272145, ENSG00000288955, C1orf210, MED8, SZT2, KDM4A, ENSG00000284989, ARTN, RNU6-369P, UROD, TESK2, ENSG00000288208, PIK3R3,
STIL, ENSG00000225762, ENSG00000290466, RNF11, ENSG00000237279, TMEM59, MRPL37, CYB5R5, SSBP3, ENSG00000287582, PARS2, DAB1-AS1, ENSG00000228121, NFIA, NFIA-AS1, USP1, ENSG00000286429, AL357078.2, RNU6-1176P, LINC01758, LINC03102, ZRANB2, LINC01555, DNAI3, ZNF644,
RN7SKP123, LINC02790, RTCA, ENSG00000224616, PRPF38B, ENSG00000290126, WDR47, ENSG00000251484, PSRC1, PSMA5, AMPD2, GNAT2, ENSG00000235045, ENSG00000228420, SLC6A17, CEPT1, DRAM2, WDR77, ATP5PB, DDX20, LOC101928718, AL390242.1, LOC100421116, TTF2, CD101-AS1,
TENT5C, TENT5C-DT, RNVU1-2A, NBPF20, LIX1L-AS1, RBM8A, ENSG00000280778, ENSG00000289565, LIX1L, TXNIP, RNVU1-8, LINC00624, AC241644.3, VPS45, ENSG00000285184, RPRD2, GOLPH3L, AL590133.1, TIPE2, RFX5, RFX5-AS1, PSMB4, SNX27, RORC, C2CD4D,
ENSG00000234614, PRR9, GATAD2B, LENEP, FDPS, ENSG00000203761, TMEM79, TSACC, CCT3, ENSG00000289593, AL365181.4, PRCC, SPTA1, FCRL6, LINC01133, TOMM40L, FCGR2A, SH2D1B, ENSG00000259788, PBX1, CREG1, MPC2, DCAF6, AL031726.2, SCYL3,
GORAB, GORAB-AS1, SUCO, SLC9C2, KIAA0040, AL008626.1, AXDND1, ENSG00000229407, STX6, IER5, ENSG00000289589, GLUL, RGS16, LINC01686, RGL1, ENSG00000273004, GS1-204I12.4, ENSG00000228238, AL691515.2, ASPM, CAMSAP2, INAVA, UBE2T, PPP1R12B, TMEM183A,
ENSG00000229652, PPP1R15B, ENSG00000288934, SLC41A1, ENSG00000286619, PM20D1, DYRK3, DYRK3-AS1, CR1L, CD46P1, ENSG00000289071, MIR205HG, ENSG00000224260, DTL, INTS7, VASH2, CENPF, LYPLAL1, MIR194-1, AL513314.2, FAM177B, AL359979.1, FBXO28, ENSG00000234476, AC092811.1,
PYCR2, ENSG00000255835, H3-3A, ENSG00000272562, ENSG00000275406, GUK1, TRIM11, AL139288.1, H2AC25, H2BC26, URB2, TAF5L, DISC1-IT1, ENSG00000235371, MTR, ENSG00000289628, LOC105373223, ZNF669, ENSG00000286747, ENSG00000290683, GTPBP4, AL359878.1, IDI1, ADARB2-AS1, AL731533.1,
AL513303.1, AKR1E2, LINC02676, ENSG00000270111, ENSG00000289328, ENSG00000289920, DHTKD1, MCM10, ST8SIA6, ARL5B, ABI1, RAB18, RN7SKP132, MPP7, ENSG00000282996, BAMBI, ENSG00000232624, ENSG00000289874, ENSG00000286694, ENSG00000289412, EPC1, AL353600.1, ZNF25, ZNF25-DT, LOC441666,
ALOX5, ENSG00000254929, FRMPD2, ARHGAP22, HMGB1P50, AL592430.1, CDK1, EGR2, CTNNA3, DDX50, RPS12P17, HKDC1, PPA1, LRRC20, ASCC1, ANAPC16, MCU, SYNPO2L, AC022400.4, BMS1P4-AGAP5, GLUD1P3, BMS1P4, ENSG00000290737, LINC00856, AC012560.1,
AL356753.1, SFTPA1, AC010157.1, OPN4, ENSG00000289258, AGAP11, SHLD2, LIPK, ANKRD1, IDE, ENSG00000237417, MYOF, PLCE1-AS2, RPS2P36, PI4K2A, AVPI1, GOT1, GOT1-DT, ABCC2, NANOGP6, PDZD7, ELOVL3, ACTR1A, CNNM2, LOC107984265,
RPS15AP29, MIR1307, PDCD11, ATP5MK, RNU6-463P, ADD3, MXI1, SMC3, CASP7, NANOS1, LINC03036, MIR4681, LINC02930, RNU6-728P, BUB3, AL357127.1, OAT, AL731577.2, ENSG00000289280, EDRF1-DT, EDRF1, AL158835.2, C10orf143, ENSG00000230098, SCART1,
SIRT3, PSMD13, IFITM3, TALDO1, TOLLIP, DUSP8, KRTAP5-AS1, PRADX, NAP1L4, ZNF195, STIM1-AS1, MIR4687, TRIM68, ENSG00000285338, EIF3F, ENSG00000254680, BMAL1, ENSG00000290083, FAR1, ENSG00000254791, SOX6, ENSG00000255035, E2F8, NAV2, ENSG00000270607,
ENSG00000254894, ELP4, IMMP1L, TCP11L1, ABTB2, CAT, EHF, PAMR1, AC090692.1, LINC02704, AC018716.2, LOC100507384, CRY2, ATG13, HARBI1, PACSIN3, SLC39A13-AS1, PSMC3, ENSG00000274150, ZDHHC5, ENSG00000290827, OR5A2, OSBP, MS4A5, VPS37C,
FADS1, MIR1908, BEST1, RPS2P37, LINC02733, AP002793.1, SCGB2A2, EEF1G, ENSG00000289562, TUT1, ENSG00000255508, GANAB, BSCL2, TTC9C, HNRNPUL2, HNRNPUL2-BSCL2, STX5, STX5-DT, LGALS12, ENSG00000256280, NAA40, RPS6KA4, SLC22A11, ATG2A, SNX15,
ENSG00000270775, TM7SF2, AP003068.1, ZNHIT2, AP003068.3, ENSG00000278952, FRMD8, MALAT1, ENSG00000278217, PCNX3, B4GAT1, B4GAT1-DT, RBM14, RBM14-RBM4, RBM4, RCE1, RPS6KB2, CDK2AP2, ENSG00000289343, FAM86C2P, NDUFS8, GLTC1, CHKA, ENSG00000255236, ENSG00000255606,
PPFIA1, ENSG00000289074, ENSG00000255672, ENSG00000285693, AP002761.4, AP002770.1, UCP2, AP003717.4, ENSG00000286943, SPCS2, XRRA1, EMSY, ENSG00000227097, TUBAP2, TAF1D, BKGD, ENSG00000284057, ENSG00000270578, ENSG00000270689, FAM76B, CEP57, CCDC82, CEP126, AASDHPPT, KBTBD3,
ENSG00000254433, ALKBH8, DDX10, LOC102723966, RNU6-44P, AP003170.3, AP002755.1, LINC02703, FXYD6, TMPRSS4, SMIM35, CXCR5, BCL9L, VPS11, LOC124902769, DPAGT1, HINFP, RNF26, RNU6-592P, HSPA8, AP000926.2, LOC124900305, LINC02727, OR6M2P, ENSG00000290781,
NRGN, SLC37A2, TMEM218, ENSG00000289631, HYLS1, ST3GAL4, LOC105369558, LOC101929473, ENSG00000287426, MIR8052, LOC105369576, IGSF9B, IQSEC3, ENSG00000256721, FOXM1, RHNO1, TULP3, ENSG00000250770, RNU6-174P, FERRY3, RAD51AP1, NCAPD2, MRPL51, PIANP, LAG3,
ENSG00000111671, RPL13P5, ENO2, U47924.2, C1RL, C1RL-AS1, AC018653.3, ENSG00000285142, M6PR, AC073651.1, RECQL, GOLT1B, CMAS, AC007671.1, LINC02909, LMNTD1, TM7SF3, MED21, ETFBKMT, ENSG00000276058, YARS2, AC087588.3, RNU6-472P, RPL7AP74, ENSG00000260943,
AC074029.3, ENSG00000269514, WNT1, ENSG00000258017, PRPF40B, FMNL3, LARP4, TMT1A, ENSG00000289695, LETMD1, TFCP2, SLC4A8, SLC4A8-AS1, NR4A1, SPRYD3, ESPL1, PRR13, ENSG00000257379, HOXC6, CBX5, HNRNPA1, ENSG00000289154, COPZ1, NCKAP1L, MUCL1,
TMT1B, RDH5, DGKA, RPS26, AC034102.3, NABP2, BAZ2A, NEMP1, LOC124902947, ENSG00000287908, OS9, GIHCG, LINC02403, MON2, MON2-AS1, ENSG00000256083, ENSG00000225422, CAND1, AC078777.1, IL26, SAXO6, YEATS4, GLIPR1, ENSG00000289384, ATP2B1,
ATP2B1-AS1, LINC02392, AC084365.1, DCN, AC126175.2, ENSG00000289605, EEA1, METAP2, LINC02453, AC063947.1, ENSG00000258230, AC084398.2, RPL9P24, AC079907.1, NUP37, PARPBP, HSP90B1, MIR3652, MTERF2, AC126177.3, MVK, MMAB, ANAPC7, GPN3, FAM216A,
ENSG00000279925, LINC01404, SH2B3, ALDH2, TMEM116, DRC10, TPCN1, LINC01234, AC009731.1, ENSG00000257476, TBX3, RNFT2, PEBP1, TAOK3, LINC00934, PXN-AS1, MLEC, AC069209.1, ANAPC5, ENSG00000257097, RSRC2, KNTC1, ENSG00000256044, NCOR2, AC122688.2,
ENSG00000280117, AC122688.5, AC130404.2, ENSG00000256906, AC026336.3, ENSG00000256151, LINC01257, ENSG00000256209, ENSG00000279455, SNORA49, AC137590.2, EP400P1, ENSG00000256943, LOC107984132, TUBA3C, TUBA3C-DT, MPHOSPH8, CRYL1, AL138966.2, LINC00572, ENSG00000231894, ENSG00000276569, ENSG00000233821, ENSG00000226519, SMIM2-AS1,
ZC3H13, CPB2-AS1, LCP1, MED4, ENSG00000223724, CAB39L, SETDB2, WDFY2, PCDH17, ENSG00000288765, LINC00355, AL160254.1, PCDH9, SSR1P2, ENSG00000225579, MIR17HG, GPR180, ENSG00000280734, TPP2, LINC00396, CHAMP1, CCNB1IP1, OSGEP, APEX1, ANG,
RNASE4, ENSG00000259171, SLC39A2, CHD8, TRAV13-1, TRAV13-2, RBM23, ENSG00000237054, HOMEZ, BCL2L2, PPP1R3E, NGDN, RNF31, PSME2, ENSG00000259529, IPO4, AL136295.17, KHNYN, CBLN3, STXBP6, FOXG1, RNU11-5P, RPL27P1, AL121852.1, EGLN3,
BAZ1A-AS1, SRP54, ENSG00000258704, BRMS1L, AL162311.3, MBIP, AL132857.1, PNN, PNN-AS1, FKBP3, FANCM, DNAAF2, MAP4K5, ATL1, PYGL, TRIM9, GNG2, TXNDC16, GPR137C, AL365295.1, CDKN3, DLGAP5, TBPL2, LOC100420347, ARID4A,
PSMA3-AS1, SIX1, PRKCH, PRKCH-AS1, HIF1A, ENSG00000258777, AL161756.1, MTHFD1, ENSG00000234911, FUT8, ENSG00000276116, ATP6V1D, ZFP36L1, SUSD6, TTC9, TTC9-DT, ENSG00000259115, DPF3, ACOT2, COQ6, FAM161B, ALDH6A1, LIN52, NPC2, ISCA2,
RPS6KL1, EIF2B2, AF111167.1, ENSG00000289340, TTLL5, ERG28, ADCK1, ENSG00000283627, ENSG00000275198, ENSG00000287663, RPS6KA5, GPR68, ATXN3, LGMN, DDX24, IFI27L1, DICER1, DICER1-AS1, GLRX5, SNHG10, BDKRB2, VRK1, CCDC85C, EML1, WARS1,
WDR25, SNORD114-5, LOC124903418, SNORD114-14, SNORD114-16, SNORD114-15, ENSG00000225746, SNORD114-24, MIR154, PPP2R5C, AL118558.3, ENSG00000289482, MARK3, CDCA4, BRF1, PACS2, IGHVII-26-2, FMN1, NUTF2P6, BAHD1, RPUSD2, KNL1, GCHFR, CHAC1, EHD4,
PLA2G4E-AS1, ENSG00000258461, ZNF106, MAPDA, LCMT2, PDIA3, CATSPER2P1, MFAP1, B2M, PATL2, SORD2P, TERB2, TRPM7, LOC128092252, GLDN, LINC03065, RAB8B, PIF1, RNU5B-1, KIF23, KIF23-AS1, ENSG00000245750, ENSG00000235420, CELF6, REC114,
PPIAP46, SIN3A, SNUPN, ENSG00000260235, IMP3, ETFA, ISL2, TSPAN3, LINGO1-AS1, IDH3A, HYKK, ENSG00000237550, WHAMM, C15orf40, ENSG00000288850, KLHL25, AEN, POLG, POLG-DT, TICRR, AP3S2, ZNF710-AS1, BLM, CRTC3-AS1, RCCD1,
ENSG00000258384, CHD2, MIR3175, ENSG00000259275, ENSG00000251209, AC024651.2, FAM169BP, LINS1, ASB7, AC019254.1, LUC7L, MRPL28, RPUSD1, CHTF18, BAIAP3, CRAMP1, IFT140, JPT2, NUBP2, SPSB3, HAGH, FAHD1, RPS2, ENSG00000255198, ENSG00000255513,
SNORA78, MIR6511B1, RAB26, PGP, CCNF, PDPK1, ENSG00000289281, LINC00921, ENSG00000290183, NAA60, ZNF597, PAM16, GLYR1, ENSG00000261811, ABAT, HAPSTR1, ATF7IP2, DEXI, RMI2, LOC105371083, ZC3H7A, MIR193BHG, RRN3, ENSG00000260735, NDE1,
CEP20, ABCC1, SMG1, ENSG00000260352, GDE1, LOC112268176, PALB2, DCTN5, LCMT1, LCMT1-AS1, NSMCE1, NSMCE1-DT, ATP2A1, ATP2A1-AS1, RABEP2, ENSG00000284685, TAOK2, TBC1D10B, ZNF48, ZNF771, SEPHS2, AC116348.3, ZNF768, ENSG00000278922, ZNF688,
AC002310.2, FBRS, RNF40, CFAP119, MIR762HG, CTF1, VKORC1, ENSG00000255439, KRABD5, LINC01566, SHCBP1, VPS35, ORC6, LINC02192, ENSG00000262950, AC007861.2, AC007603.1, ENSG00000261092, NOD2, CYLD, CYLD-AS1, MIR3181, LINC02128, HNRNPA1L3, AKTIP,
ENSG00000289307, NUP93-DT, CPNE2, CCDC102A, KATNB1, CFAP263, CNOT1, ENSG00000280163, ATP6V0D1, ATP6V0D1-DT, AC027682.3, ACD, PARD6A, PLA2G15, AARS1, ZNF23, ENSG00000247324, DHX38, TXNL4B, LDHD, ENSG00000279378, GAN, ENSG00000289067, MIR7854, AC099524.1,
MPHOSPH6, ENSG00000261029, RN7SKP190, ZDHHC7, AC018695.9, C16orf95, C16orf95-DT, ZCCHC14, ZCCHC14-DT, MVD, SNAI3-AS1, ENSG00000224888, CDH15, AC015853.2, ENSG00000235361, SLC43A2, MIR22, WDR81, SGSM2, CXCL16, ENO3, AC004771.4, NUP88, RPAIN, DERL2,
MIS12, PIMREG, ENSG00000279812, KCTD11, TMEM95, AC026954.3, FGF11, FXR2, CYB5D1, NAA38, RNF227, BORCS6, SLC25A35, AC087501.2, ENSG00000263648, ELAC2, TEKT3, UBB, COPS3, ENSG00000290056, SREBF1, GID4, ALKBH5, FLII, PRPSAP2,
ENSG00000289213, B9D1, MAPK7, RPL17P43, DHRS7B, ENSG00000289453, UBBP4, NLK, TMEM97, NEK8, FAM222B, MIR451B, MIR451A, GIT1, ENSG00000265743, MIR4733HG, AC007923.1, ZNF207, MIR632, CCT6B, ZNF830, AC022916.4, SLFN13, SLFN14, AC015849.2,
AC015849.3, LOC101927369, ZNHIT3, GGNBP2, SOCS7, LASP1, ENSG00000280177, FBXL20, AC005288.1, PNMT, ERBB2, PGAP3, ENSG00000265799, CDC6, TOP2A, IGFBP4, KRTAP4-8, KRTAP4-9, KRT34, KRT17, RAB5C, ENSG00000267261, ENSG00000267658, CAVIN1, PSMC3IP,
AC067852.5, PLEKHH3, BRCA1, ENSG00000267002, LINC00910, DHX8, MEOX1, WHSC1L2P, MPP2, G6PC3, ATXN7L3, AC003043.1, FZD2, AC005180.2, KIF18B, ENSG00000267334, NMT1, DCAKD, HEXIM1, AC142472.1, HEXIM2, ENSG00000224505, MAP3K14, ARHGAP27, ENSG00000289729,
KPNB1, KPNB1-DT, CDK5RAP3, NFE2L1, SNX11, HOXB3, HOXB4, HOXB6, HOXB9, ABI3, GNGT2, SLC35B1, AC015795.1, FAM117A, KAT7, PDK2, MMD, AC003950.1, PRR11, SKA2, YPEL2, BCAS3, MED13, RNU6-446P, AC005828.4,
MAP3K3, ENSG00000256826, DDX5, ENSG00000290457, RGS9, PRKAR1A, AC011990.1, CD300LD, CDR2L, GRB2, ENSG00000265342, TMEM94, SMIM5, ITGB4, UNC13D, WBP2, PRPSAP1, LOC105274304, MXRA7, AC005837.4, TNRC6C, TK1, AFMID, ENSG00000279886, SCAT1,
ENSG00000280351, BAHCC1, ENSG00000278200, ENSG00000289140, ANAPC11, ALYREF, PYCR1, DCXR, DCXR-DT, AC129510.2, AC132872.2, MIR6787, NARF, NARF-AS2, USP14, ENSG00000266575, EMILIN2, ENSG00000289061, RN7SL282P, AC006566.1, ANKRD12, CEP192, ENSG00000266969, AP002505.1, MC5R,
RNU6-316P, ENSG00000263748, AC027449.1, SLC35D4, LINC02958, TTC39C-AS1, LINC01915, TAF4B, ENSG00000215492, ZNF397, SMAD2, SRP72P1, LINC01919, MBD2, LMAN1, RELCH, PIGN, ENSG00000264699, CCDC102B, RTTN, LOC105372180, ENSG00000265946, MIER2, AC010641.2, POLRMT,
FGF22, STK11, CIRBP-AS1, DAZAP1, PLK5, AC027307.1, MBD3, TCF3, MKNK2, AP3D1, OAZ1, ENSG00000273734, SLC39A3, ENSG00000267001, SGTA, ZNF556, DOHH, CACTIN, PIP5K1C, PIAS4, CREB3L3, EBI3, MPND, HDGFL2, AC011498.1,
AC005523.2, PLIN3, SLC25A23, ENSG00000269546, ENSG00000269761, XAB2, PET100, ENSG00000268400, RPL21P129, RAB11B, MIR4999, RAB11B-AS1, ZNF559, ZNF559-ZNF177, ZNF426, PDE4A, MIR1238, CDKN2D, ZNF627, ZNF833P, ENSG00000289985, ZNF823, ZNF441, ZNF491, AC008543.5,
ZNF433, ZNF844, ENSG00000214189, ENSG00000290812, ZNF20, ZNF136, ZNF442, ZNF443, ENSG00000268870, ZNF709, ENSG00000269755, TNPO2, GET3, HOOK2, JUNB, RTBDN-AS1, FARSA, RAD23A, ASF1B, AC011509.1, ENSG00000266913, GIPC1, TECR, DNAJB1, MIR639,
CLEC4OP, ENSG00000291059, CYP4F2, OR1AB1P, FAM32A, EPS15L1, FCHO1, ARRDC2, MPV17L2, RAB3A, LSM4, SUGP2, SLC25A42, TMEM161A, ZNF101, ENSG00000267383, ZNF826P, ZNF626, ENSG00000269110, ZNF85, ZNF430, ZNF714, ZNF431, ZNF708, ZNF493,
AC123912.1, ZNF257, ZNF675, ZNF681, ZNF726, ZNF254, AC005307.1, AC008798.2, ENSG00000290058, CEP89, FAAP24, CEBPG, PMIS2, LINC01766, RBM42, ENSG00000226510, ZBTB32, ARHGAP33, SDHAF1, WDR62, ENSG00000267142, ZNF790-AS1, PPP1R14A, TSLIG3C, ENSG00000268083,
SARS2, MRPS12, PAF1, MED29, DYRK1B, SHKBP1, LTBP4, SNRPA, ACTMAP, DMAC2, DNAJC19P2, ATP1A3, ENSG00000285505, ZNF574, ENSG00000289115, CXCL17, ZNF230, ZNF230-DT, CEACAM16-AS1, TOMM40, ENSG00000267282, OPA3, QPCTL, SNRPD2, FBXO46,
ENSG00000267395, CCDC61, IGFL3, PPP5D1P, PRKD2, AC008622.2, TMEM160, NAPA, CYTH2, LOC105372430, SPHK2, AC022154.1, SEC1P, IZUMO1, NUCB1, CGB2, ENSG00000267335, CGB1, DKKL1, PRR12, ZNF473, MYH14, KCNC3, LOC100133225, SIGLECL1,
NKG7, ENSG00000268889, SIGLEC10, LOC122539214, PRPF31, TFPT, CNOT3, LENG1, DNAAF3, LOC124904795, COX6B2, EPN1, NLRP4, ENSG00000279959, ZNF460-AS1, ZNF548, ENSG00000269533, ZNF419, ENSG00000268107, ZNF416, ZNF587B, ZNF837, MZF1, RPL23AP79, AC105450.1,
ENSG00000223884, MBOAT2, ENSG00000242136, GRHL1, LOC105373422, HPCAL1, LOC105373429, LOC100506405, LOC100506474, NBAS, CYRIA, RDH14, ENSG00000235911, RHOB, ENSG00000290108, AC012506.2, WDCP, ENSG00000289567, RPL37P11, SLC35F6, MAPRE3, KRTCAP3, LCLAT1, LTBP1, ATL2,
DHX57, MORN2, ENSG00000228481, RN7SKP119, MSH2, FOXN2, LOC105374593, ENSG00000289065, RPS27A, CLHC1, MTIF2, CFAP36, PNPT1, LOC107985767, ENSG00000289855, LOC124906013, AC093159.1, OTX1, PELI1, ENSG00000290118, SLC1A4, CEP68, LINC02245, RAB1A, ENSG00000226819,
ETAA1, LINC01829, FBXO48, GMCL1, MXD1, ANKRD53, AC012366.1, SFXN5, PRADC1, CCT7, BOLA3, BOLA3-DT, MTHFD2, WBP1, HK2, HK2-DT, LINC01291, DNAH6, RNF181, ENSG00000288858, USP39, ENSG00000232504, CYTOR, ENSG00000284879, EIF2AK3-DT,
RPIA, NCAPH, ANKRD39, ACTR1B, LOC124900516, TMEM131, LOC105373508, IL1R2, MRPS9-AS1, NCK2, AC064869.1, GCC2, BUB1, LOC105373554, BCL2L11, MIR4435-2HG, SLC30A6P1, ZC3H6, SLC20A1, AC104653.2, AC016721.1, ENSG00000226856, DBI, C2orf76, PTPN4,
LOC124907880, ENSG00000270798, AMMECR1L, SAP130, PTPN18, MCM6, AC079793.1, RNU7-2P, RNU6-715P, ARL6IP6, PRPF40A, GPD2, B3GALT1, AC073050.1, CERS6, SPC25, DLX2, DLX2-DT, SP3, ENSG00000289296, LINC01960, SP9, AC093911.1, AC021851.2, ZC3H15,
ENSG00000227227, INPP1, STAT1, TMEFF2, C2orf69, LOC101927687, RNY4P34, MPP4, CDK15, AC009498.1, ENSG00000225216, CCNYL1, CPS1, LANCL1, AC093865.1, MARCHF4, AAMP, PNKD, PLCD4, MIR9500, MIR375, CFAP65-AS1, ZFAND2B, TUBA4A, DNPEP,
CHPF, TMEM198, ENSG00000228670, SERPINE2, CUL3, ENSG00000230621, NUCLEOLIN, USP40, GBX2, GBX2-AS1, HES6, LOC124908011, PPP1R7, PASK, FARP2, NOP56, MIR1292, ENSG00000241690, C20orf141, AL121890.4, GPCPD1, AL023913.1, ENSG00000271426, RRBP1, SNORD17,
SNX5, MGME1, KAT14, DZANK1, POLR3F, LINC00652, LCDR, THBD, AL157413.1, ACSS1, TPX2, ENSG00000289492, ASXL1, NECAB3, AL121906.1, RALY, RALY-AS1, XPOTP1, FER1L4, PHF20, AL035420.1, NORAD, MYL9, TGIF2, DLGAP4-AS1,
RAB5IF, RPS3P2, AL133419.1, ENSG00000288843, SNX21, ACOT8, ZSWIM3, PCIF1, ELMO2, ZMYND8, ENSG00000224565, RNU6-563P, ENSG00000237423, ENSG00000289072, CSE1L, CSE1L-DT, DDX27, PEDS1-UBE2V1, PARD6B, AURKA, CSTF1, AL157414.2, LINC01742, GNAS-AS1, ENSG00000274491,
ENSG00000275069, ADRM1, ENSG00000223669, PTK6, SRMS, MYT1, ANKRD20A11P, ENSG00000228600, LOC105372738, RBMX2P1, AP001172.1, CHODL, ENSG00000227330, CYYR1-AS1, ENSG00000236056, AP000240.1, LOC101928107, IFNAR2, IFNAR2-IL10RB, TMEM50B, GART, SON, ITSN1, CRYZL1, LOC105369306,
CBR3, DSCR9, AP001432.1, AP001437.1, AP001437.2, ENSG00000238141, HMGN1, SH3BGR, MX1, ENSG00000289322, RSPH1, RSPH1-DT, WDR4, NDUFV3, KRTAP12-2, LSS, MCM3AP-AS1, C21orf58, PCNT, AC007326.2, UFD1, CDC45, CLDN5, ENSG00000289960, LINC00896,
ENSG00000290981, LRRC74B, ENSG00000206145, ENSG00000290799, SDF2L1, ENSG00000253822, ENSG00000278667, ENSG00000253590, GUSBP11, CABIN1, AP000355.1, ENSG00000289888, ENSG00000223831, MORC2, TUG1, AP1B1P1, RFPL3, ENSG00000289873, MCM5, PDXP-DT, PDXP, LGALS1, GCAT, POLR2F, C22orf23,
PLA2G6, DNAL4, LOC101927202, AL031590.1, RPL3, SNORD43, SACK1F, SLC25A17, RBX1, L3MBTL2, TEF, PHF5A, PMM1, SREBF2, SMDT1, LINC01315, LINC01639, EFCAB6, EFCAB6-DT, GTSE1, GTSE1-DT, MIR6821, CHKB, CHKB-DT, CRBN,
ARL8B, EDEM1, AC026202.2, AC026202.3, GRM7-AS3, AC037193.1, SETD5, MTMR14, TADA3, ARPC4, ARPC4-TTLL3, RPUSD3, IL17RE, FANCD2, ENSG00000291078, TATDN2, ENSG00000289763, CCDC174, FGD5-AS1, MRPS25, RBSN, ENSG00000289750, AC090953.2, ENSG00000226441, ENSG00000228956,
TOP2B, MIR4442, SLC4A7, ZCWPW2, LINC01985, STT3B, ENSG00000288926, UBP1, GORASP1, TTC21A, XIRP1, RN7SL411P, ENSG00000291315, ULK4, HIGD1A, ENSG00000280571, LRRC2, CDC25A, CCDC51, TMA7, ENSG00000164053, AC134772.1, QARS1, NICN1, GMPPB,
IP6K1, TUSC2, C3orf18, MAPKAPK3, MANF, ENSG00000288988, DUSP7, UQCC5, CCDC66, AC137936.1, ENSG00000283511, SCAANT1, PSMD6-AS1, ENSG00000241572, SAMMSON, FAM86DP, LINC02018, TMEM183AP5, LINC00971, CADM2, CGGBP1, ZNF654, LOC128031834, LINC00973, LOC124906343,
TMEM45A, AC020651.1, ENSG00000242759, AC117430.1, AC093010.2, LINC03051, ADPRH, GSK3B, GSK3B-DT, GPR156, RPL34P9, RABL3, GTF2E1, GOLGB1, ENSG00000288868, EAF2, IQCB1, CSTA, FAM86JP, LINC02614, MIR7976, PODXL2, ENSG00000285600, RUVBL1, EEFSEC,
GATA2, CNBP, LOC105374101, NUDT16L2P, NUDT16-DT, TMEM108, ENSG00000243832, AC010207.1, AMOTL2, AC096992.2, ENSG00000280399, MRPS22, RNU6-425P, U2SURP, U2SURP-AS1, HLTF, HLTF-AS1, WWTR1-AS1, LINC01998, ENSG00000241143, ENSG00000244541, ENSG00000289086, MBNL1-AS1, ENSG00000239443, SLC33A1,
ENSG00000284952, LOC105374174, ENSG00000240875, MFSD1, AC080013.5, HMGN2P26, PHC3, LINC02068, ECT2, ACTL6A, AC021055.1, ENSG00000238837, SNHG33, ABCF3, DNAJB11, TBCCD1, LRRC15, ENSG00000233058, ENSG00000231770, LINC01972, LINC01968, TFRC, TACC3, TMEM129, SH3BP2,
HTT-AS, MSX1, JAKMIP1, C4orf50, JAKMIP1-DT, WFS1, MRFAP1L2, LINC02482, PSAPL1, ACOX3, TRMT44, FAM86KP, RNA5SP155, RAF1P1, FGFBP1, MIR218-1, DHX15, CCDC149, AC024132.1, LINC02261, PCDH7, ENSG00000286212, ARAP2, ARAP2-AS1, AC095057.4,
RNU7-74P, CORIN-AS1, LOC124900886, DCUN1D4, SCFD2, LNX1-AS1, MRPL22P1, REST, ENSG00000205682, ODAM, MTHFD2L, AC021180.1, CXCL9, CXCL11, RPL36P8, KPNA2P1, RPSAP39, ENOPH1, HNRNPDL, SCPPPQ1, PPM1K, PPM1K-DT, ENSG00000249755, PDLIM5, MTTP
